Disease: congenital dyserythropoietic anemia type I
Species: Drosophila melanogaster
Database: Alliance of Genome Resources disease annotations
Description: A congenital dyserythropoietic anemia characterized by autosomal recessive inheritance of macrocytic anemia, ineffective erythropoiesis, and secondary hemochromatosis.
Identifier: DOID:0111396
Synonyms: CDA1; CDA I; CDA type 1; CDA type I; Congenital dyserythropoietic anaemia type 1; congenital dyserythropoietic anaemia type I
Parent terms: is a congenital dyserythropoietic anemia
Child terms with annotated genes: congenital dyserythropoietic anemia type Ib (1); congenital dyserythropoietic anemia type Ia (1)
Evidence codes: IEA electronic annotation

Associated genes (1):
- dlt (discs lost): implicated via orthology, IEA based on cdan1 (Dre)

Further genes annotated to more specific terms (1):
CG12713
